# gga-miR-458b-3p

Organism: Gallus gallus
Source: miRDB v6.0
Method: targets predicted by MirTarget, scored from 50 to 100; a score above 80 is most likely real

Predicted targets, score 80 to 90 (24):
- LOC101749641 (uncharacterized LOC101749641)
- SPATA1 (spermatogenesis associated 1)
- ATXN7L1 (ataxin 7 like 1)
- PPP4R3B (protein phosphatase 4 regulatory subunit 3B)
- H2BC34 (H2B clustered histone 34)
- XKR6 (XK related 6)
- H2AC33 (H2A clustered histone 33)
- PPARA (peroxisome proliferator activated receptor alpha)
- PAPOLB (poly(A) polymerase beta)
- NLGN1 (neuroligin 1)
- MFSD14A (major facilitator superfamily domain containing 14A)
- FBXO30 (F-box protein 30)
- H1-0 (H1.0 H5 linker histone)
- VPS18 (VPS18 core subunit of CORVET and HOPS complexes)
- LRTM2 (leucine rich repeats and transmembrane domains 2)
- ADAMTSL2L (ADAMTS like 2-like)
- NWD2 (NACHT and WD repeat domain containing 2)
- SORD (sorbitol dehydrogenase)
- GEMIN4 (gem nuclear organelle associated protein 4)
- SEC23A (Sec23 homolog A, coat complex II component)
- TCF12 (transcription factor 12)
- SUPT3H (SPT3 homolog, SAGA and STAGA complex)
- RIPK4 (receptor interacting serine/threonine kinase 4)
- ADCY7 (adenylate cyclase 7)

Predicted targets, score 90 to 100 (11):
- AGO3 (argonaute 3, RISC catalytic component)
- AQP9 (aquaporin 9)
- ATP13A3 (ATPase 13A3)
- CNKSR2 (connector enhancer of kinase suppressor of Ras 2)
- FAM120C (family with sequence similarity 120C)
- MED13L (mediator complex subunit 13L)
- PPP2R2D (protein phosphatase 2 regulatory subunit Bdelta)
- PPP3CB (protein phosphatase 3 catalytic subunit beta)
- STRBP (spermatid perinuclear RNA binding protein)
- USP6 (ubiquitin specific peptidase 6)
- USP7 (ubiquitin specific peptidase 7)

Transcript models since retired from RefSeq, score 80 or more (40):
- XM_004935581
- XM_004937941
- XM_004943219
- XM_004943327
- XM_015275780
- XM_015277185
- XM_015278767
- XM_015278894
- XM_015279419
- XM_015279420
- XM_015282541
- XM_015282543
- XM_015283456
- XM_015283457
- XM_015284293
- XM_015284294
- XM_015284303
- XM_015285137
- XM_015285138
- XM_015285139
- XM_015285140
- XM_015285679
- XM_015285680
- XM_015285681
- XM_015286890
- XM_015288989
- XM_015289942
- XM_015290870
- XM_015290871
- XM_015290872
- XM_015290873
- XM_015290875
- XM_015291594
- XM_015291652
- XM_015291653
- XM_015291654
- XM_015291656
- XM_015291658
- XM_015291659
- XM_015295993
